GO term: triglyceride-rich lipoprotein particle remodeling
Species: Homo sapiens
Database: Gene Ontology annotations
Description: The acquisition, loss or modification of a protein or lipid within a triglyceride-rich lipoprotein particle, including the hydrolysis of triglyceride by lipoprotein lipase, with the subsequent loss of free fatty acid, and the transfer of cholesterol esters to a triglyceride-rich lipoprotein particle by cholesteryl ester transfer protein (CETP), with the simultaneous transfer of triglyceride from a triglyceride-rich lipoprotein particle.
Identifier: GO:0034370
Synonyms: triacylglycerol-rich lipoprotein particle remodeling; triacylglycerol-rich lipoprotein particle remodelling; triglyceride-rich lipoprotein particle remodelling
Parent terms: is a plasma lipoprotein particle remodeling
Child terms with annotated genes: chylomicron remodeling (4); very-low-density lipoprotein particle remodeling (8); intermediate-density lipoprotein particle remodeling (1)
Aspect: biological process
Evidence codes: IDA direct assay; TAS traceable author statement

Genes annotated directly (2):
- APOA2 (apolipoprotein A2): involved in, IDA PMID:14967812
- APOC2 (apolipoprotein C2): involved in, TAS PMID:17018885

Further genes annotated to more specific terms (7):
APOA4, APOE, APOH, CETP, LCAT, LIPC, LPL
